Organism: Caenorhabditis elegans
Source: Gene Ontology annotations
Aspect: biological process
Evidence codes: IBA biological aspect of ancestor

Genes annotated directly (1):
- mocs-1 (Molybdenum cofactor sulfurase): involved in, IBA

Further genes annotated to more specific terms (8):
- moc-6 (Molybdopterin synthase sulfur carrier subunit)
- F49H6.5 (GTP 3',8-cyclase)
- moc-5 (GTP 3',8-cyclase)
- nmrk-1 (Molybdopterin synthase catalytic subunit)
- moc-1 (MoaB/Mog domain-containing protein)
- moc-2 (molybdopterin molybdotransferase)
- moc-3 (Molybdopterin-synthase sulfurtransferase)
- lin-46 (MoeA N-terminal and linker domain-containing protein)

GO term: molybdopterin cofactor metabolic process
The chemical reactions and pathways involving the molybdopterin cofactor (Moco), essential for the catalytic activity of some enzymes, e.g. sulfite oxidase, xanthine dehydrogenase, and aldehyde oxidase. The cofactor consists of a mononuclear molybdenum (Mo-molybdopterin) or tungsten ion (W-molybdopterin) coordinated by one or two molybdopterin ligands.
Identifier: GO:0043545
Synonyms: Moco metabolic process; Moco metabolism; molybdopterin cofactor metabolism
Parent terms: is a organophosphate metabolic process; is a prosthetic group metabolic process
Child terms with annotated genes: Mo-molybdopterin cofactor metabolic process (9); molybdopterin cofactor biosynthetic process (9)
